Organism: Homo sapiens
Source: Enrichr library Rare Diseases AutoRIF ARCHS4 Predictions
Set type: genes associated with a disease
Resource: https://amp.pharm.mssm.edu/geneshot/

Genes (200):
ABCC1, ACIN1, ACSL4, ACTN1, ACTN4, ADGRA2, AHNAK, ALB, AMBP, ANO6, ANXA6, AOX1, APOA5, APOH, APOL6, ARHGEF11, ASGR2, ASXL1, ATRN, BLTP2, C1R, C1RL, C1S, C2, C3,
C4A, C5, C8A, CALR, CFB, CHPF2, CKAP4, CMPK2, CMTR1, COL12A1, COL5A1, CPB2, CTDSP1, DDX60L, DHX58, DTX3L, EFEMP2, EHD4, EIF2AK2, EIF4G1, ELF4, EMILIN1, ERGIC1, EVC, EXT1,
F11, F2, F5, F7, FAM120A, FGA, FGB, FGL1, FKBP10, FLII, FLNA, FN1, FNDC3B, FTCD, FURIN, GANAB, H6PD, HDLBP, HEG1, HELZ2, HPN, IFI16, IFIT1, IFIT2, IFIT3,
IGF2R, IGFBP4, IL13RA1, ISY1-RAB43, ITIH1, ITIH2, ITIH3, ITIH4, ITPR2, KDM2A, KHNYN, LAMB2, LAMC1, LAMP1, LAP3, LASP1, LMNA, LRP1, LRP10, MAPKAPK2, MAT1A, MBL2, MGAT1, MOGS, MOV10,
MST1, MST1P2, MVP, MX1, MX2, MXRA8, MYH9, MYO1C, MYO9B, MYOF, NDST1, NFKB1, NFKB2, NID1, NLRC5, NOMO1, NOP9, NOTCH2, NUCB1, OAS1, OAS2, OAS3, OASL, OGFR, ORM1,
ORM2, OSMR, P4HB, PAH, PALM2AKAP2, PARP10, PARP12, PARP14, PARP4, PHRF1, PI4K2B, PLOD1, PML, POFUT1, PROC, RIC1, RIPK1, RNF213, RPS6KA3, RRBP1, RSAD2, SAMD9, SBNO2, SDF4, SEC24D,
SEC61A1, SEPTIN9, SERPINA1, SERPIND1, SERPINF2, SH3PXD2A, SLC12A4, SLC16A3, SLC38A10, SLC39A14, SLC39A7, SLFN5, SMCR8, SNX33, SP1, SP100, STAT1, STAT2, STAT3, STAT6, SUPT6H, SURF4, SZRD1, TAP1, TBC1D2B,
TEP1, TFE3, TGOLN2, TLN1, TM9SF4, TMEM127, TNFRSF1A, TNIP1, TNS3, TPM4, TRAM2, TRAPPC10, TRIM25, TRIP12, TSPAN4, UBE2Z, UBR4, UGGT1, UGT2B10, UPF1, UTRN, VASN, WDR1, ZDHHC5, ZNFX1

Gene list: Singleton Merten syndrome
